# HP_THUMB_CONTRACTURE

Organism: Homo sapiens
Source: MSigDB 2026.2.Hs, Human Phenotype Ontology

Thumb contracture. Lack of full passive range of motion (restrictions in flexion, extension, or other movements) of the thumb joint resulting from structural changes of non-bony tissues, such as muscles, tendons, ligaments, joint capsules and/or skin. The term camptodactyly is used if the distal and/or proximal interphalangeal joints are affected. [https://orcid.org/0000-0002-0736-9199, PMID:16214063, PMID:24975760, PMID:31282072]

Members (7):
- L1CAM (L1 cell adhesion molecule)
- DLK1 (delta like non-canonical Notch ligand 1)
- MEG3 (maternally expressed 3)
- BMP4 (bone morphogenetic protein 4)
- RTL1 (retrotransposon Gag like 1)
- RPL17 (ribosomal protein L17)
- ECE1 (endothelin converting enzyme 1)

Exact source: HP:0009600
